Organism: Homo sapiens
Source: Harmonizome dataset COSMIC Cell Line Gene Mutation Profiles
Set type: cell line
Association: gene-cell line associations by mutation of gene in cell line
Measurement: gene mutation by data aggregation

Genes (870):
SLC9A2, ZNF541, SPTBN2, ANK2, TFCP2, THSD7A, PTPRD, DCHS2, PYCR1, TECTB, SNTG2, IFT140, ZP4, ADAR, DNHD1, SYT10, SIGLEC11, ODF2, SYT4, NR4A1, DYNC2I1, RABEPK, LMOD2, SKAP1, GOLGA6B,
CD101, CNTN3, OSBPL6, GRID2, IGLL5, GPATCH1, ZNF525, PRRT2, ENOX1, H2AC17, MUC12, CDH10, COL3A1, B3GALNT2, KEAP1, URB2, CDH4, MRPL38, PHC1P1, TAC3, SLC17A6, TRIM39, CCDC144CP, CYP21A2, PLCE1,
UBR5, CDH17, OR6B2, UGT1A3, ANGPTL4, TRIM64B, POLK, OR2G6, ADGRV1, OTUD4, PLXNA1, ARSL, OR6Q1, ARHGAP15, XIRP2, MTMR8, POLD1, FBN2, OR4A15, HNF4G, HEMGN, PCDHB13, PSG1, MYH11, MAP4K1,
EPHB2, MTUS2, OPRD1, ALDH1L1, ARHGEF5, KRABD5, SCN2A, AMER2, HTT, CD109, MID1, DDX12P, ADGB, MTO1, BRDT, ZNF236, SOS2, YLPM1, BLTP1, SMPD2, TMED1, PRSS1, FLG, MGAM, TRPM7,
EP400, COL4A6, COL7A1, DYSF, TRIM64C, ZNF12, FCN2, NLRP5, MS4A8, ERICH6, AOC3, SLC34A1, VAV1, PIP4P2, LEPR, ZNF845, TGM3, SCN7A, LRP3, ATF7IP, PIEZO2, GRM5, PSRC1, EXPH5, TLCD5,
NPEPPS, GHSR, JAKMIP3, GRIA1, ARHGAP10, ZNF222, TGM4, WWOX, SCN4A, CRNN, ASTN2, ZNF780B, MAP2, OR2T2, NUMA1, GNG5, DCHS1, DNAH11, GPT2, MPG, KRTAP13-3, SIRPG, CDH23, ASTE1, FLACC1,
OR8D1, SFRP2, PCDHB10, AADAC, FOXJ2, OBSCN, EPHA5, PICALM, PCGF5, AP5Z1, KMT2E, DCTN1, IGSF10, COL24A1, OR5M9, MAT1A, A2M, TP53, SOBP, PCDHA4, HSH2D, TGM5, FSTL5, CALU, ITGAE,
VIT, NPHS1, ASB12, HTR5A, KCNK16, CCR7, OR10H3, IFT81, EVC2, ZNF280A, VAMP5, SIGLEC16, REG1B, PARP1, LRP2, LEP, FOXK1, CERKL, DOT1L, SLC4A5, CNBP, MRPS27, ADAMTS12, TLL1, PAX4,
DNAH9, PTER, LNPEP, MARCHF11, ECT2, KCNV2, HOXD3, IFNB1, PSG6, WDR64, TMEM163, MAP3K12, DDX56, GRIA2, TRIM56, C3, CORIN, NSMCE1, UNC80, SLC6A18, FGB, MED12L, SIGLEC6, MAK16, ANKAR,
LANCL3, GPRASP3, ARAP2, HDHD5, ACACB, ARID2, PCNX2, LZTS1, GABBR2, BTN2A2, LCE3D, FUBP1, KCNB2, HEPH, PI4KA, EOGT, ARFGEF2, TOR1A, DNAH7, OR5L1, GABRB2, COX10, OR4A16, TNN, YWHAZ,
RYR1, SPATA4, NLRP12, HLA-DQA2, GUCY2C, FARS2, SLC28A1, PGLYRP3, MTA3, SERPINB7, MUC3A, ACAN, CYBB, PKD1L2, RTP1, PDE2A, FEZF1, VWF, CD5L, KANK3, KIF4B, H3C8, ITIH6, USP3, CPVL,
IRGC, AQP10, RNF213, RASIP1, MUC16, GLT1D1, OR1D5, PEG3, OR5AS1, SGIP1, IFI44, AOC2, APLF, ARHGAP22, MORC1, GPR4, PAK2, HAS1, TMPRSS2, RHPN2, L1CAM, RYR2, SETD2, TECRL, OR10C1,
ZNF257, ALDOC, RPLP1, SLC27A6, SPN, OLFML2A, BRINP3, MTIF2, EXOC2, RLN1, CCDC160, PARP8, SMYD5, OGDHL, PCDHB16, MMUT, ACE, STYXL2, FMN2, SCN5A, COG5, TEAD2, MXRA5, THRAP3, FRG1BP,
SPHKAP, CDH22, MRPL11, CAPN13, SLC7A14, ZNF208, LIM2, RNF168, PRCP, TNFSF14, STXBP5L, OR51Q1, ADAM22, OR4N5, TMEM176A, ADAMTS17, CUL9, NPY5R, BTNL8, EYA1, KDM5A, ATP2B2, RXRB, CCDC136, UQCRQ,
DACH1, PCNX1, ADAMTS7, ZEB1, IL1R2, PNMA3, HMGCS2, CT47B1, RSU1, ATP4A, CNTNAP4, DAAM1, ZNF107, MYO19, SOX17, PHLDB1, FZD10, PGLYRP2, RIC8B, TUBGCP6, DCAF4L2, GRIK1, HOXC11, TRIM9, OR4K15,
CHRM2, CHSY1, HOXB9, OR1N1, ABCC11, LRRTM4, ZFP64, RASSF6, OR9Q1, OR8B8, TSPYL6, KCNMA1, TWIST1, ENO2, SPPL2C, PPFIA2, FREM3, SCN2B, SLC39A6, EBF3, FOXC2, HTR1B, ATRNL1, ZNF705A, PMFBP1,
PARP12, CNGA2, KALRN, EPHA4, UBXN2B, HAPLN3, TEX35, HOXD9, INPP5A, TEX2, MCOLN3, NPHS2, MEGF8, PKD1L3, ANXA3, FAM157A, HCN1, GOSR1, SRD5A3, OTULINL, SKAP2, KCNJ12, ADGRB3, CGREF1, B3GALT1,
NFIB, TNPO3, KCNH6, EPS15L1, ITGAX, EDARADD, MAN1B1, RELL1, GAS2, SAGE1, ATG2B, BCAS3, RASD2, GIMAP1, FOXI1, UBE2E3, UGT1A8, YY2, PRAG1, ALG12, PPP1R3A, DSPP, LZTR1, RIC1, DNTT,
NGF, ZIM2, ZC3H7A, PLCB1, PRRC2C, ZNF732, POTEC, SYCE1, THSD7B, MEFV, PSMD1, GTSE1, PTK7, DSCAML1, RSRC2, AKNAD1, SLC5A11, PTH2R, STAG3, GLDC, MICALL1, CALB2, TRPA1, ESRRB, BICRA,
SOCS6, OR51H1, KRT82, SACK1B, SLIT2, NPR3, CSMD1, LCA5, SLU7, SHPRH, MYEOV, AMPH, DDX60L, GJB2, TDRD5, KRTAP13-4, ABCD2, ISLR2, SRMS, LMNTD1, DOCK9, SPDL1, ADGRF2P, CNOT1, RALY,
PDE6A, OR6M1, RBBP8, ARAP3, CTNNA3, BTN2A1, GABRA6, WDR37, SOST, MYL6, FAM153A, PGM2L1, CHD5, ARHGEF33, BCAS2, HPR, ITGA4, CD163, ZNF25, UGT3A2, KCNK2, NPHP1, ZSWIM2, ITIH2, STK11,
FTL, ENOPH1, FOXF1, TFR2, PCCB, PIF1, FAM47B, DOCK11, OR2D3, HEG1, ADAM2, FRG2C, RB1CC1, DVL3, URB1, PLCH2, DUOX2, RACK1, HK1, CASP12, ZMYM1, ADGRA1, CNBD1, ALLC, KRTAP10-9,
SCD5, SYCP1, ANAPC11, SSH1, SANBR, TNRC6A, CEACAM18, VEGFB, FASN, KAT8, SPRY4, AMOTL1, ABCA8, GRK7, ATP13A4, DBH, ZCCHC13, LRRIQ1, HADH, UGT2B28, ZNF717, NLRP8, MCM2, ZNF711, AKR1C8,
MMP21, CAPN14, CPNE3, UPK3A, IMPG1, NEIL3, ZNF518B, PCDH19, FAT3, EMILIN1, TRPC4, NR4A3, ITGA8, NUP62, NCKAP1, RNF169, F5, YME1L1, PKHD1L1, KDR, MRPL1, NBPF10, PZP, SLC3A1, MAGEB2,
OR10J3, SLITRK5, ZFP69B, ASPM, ZNF695, TBCD, SLC36A3, CACNA1I, IPO7, UTP25, PREX1, VPS13C, KCNJ5, DHH, P2RX2, SLITRK3, ASB2, ABCA13, GLI1, MUC3B, CFAP46, PPP1R3C, TMEM179, INTS1, DYNC2H1,
TCERG1L, RAD54B, NAV3, OR5D18, TTC21B, DENND3, ZNF45, HLX, ADCY4, OVOL2, ADGRL2, ASPG, PRR12, CSF2RB, SEZ6L2, RALGAPA2, PKM, CSN3, CD93, OR10K1, ADAMTS20, CACNA2D1, PHACTR1, MYPN, SH3BGRL,
CACNA1G, LRGUK, CCT4, KLK1, TRPV2, ADCY1, TPSAB1, ANKRD10, CAPZA2, CALCOCO2, CRHR2, VAV3, LRRTM3, CBL, MRM2, FBN3, RAG2, ZDHHC6, ACOT13, TCF7, ZNF180, TRRAP, KCNH8, OR5D13, CFL1,
RUNX1T1, PCDHGA1, RBP3, PDXDC1, RGS22, GH2, SLC32A1, ABCC4, USP6NL, PAPPA2, MROH2B, CLLU1-AS1, SCN3B, PIK3AP1, PLEK, LOXHD1, NIPAL2, MTTP, AGBL3, OR8H2, ITGAL, ZW10, MYO7A, CACNA1F, LHCGR,
PLOD2, C2CD3, HMCN1, NTRK3, TFRC, DIRAS3, SARNP, SPTBN1, BCAN, NRXN1, AGR3, PRPF8, APBB2, OTOF, MUTYH, TLN2, TNXB, PIK3R5, MIS18BP1, MME, KRABD3, ETV2, SLC16A5, LTA, ZNF275,
PRB2, RRP12, POM121L2, WRAP73, DSG1, NOS1, GJA8, TXLNB, CROT, GALC, PCDH10, ELN, MARK4, SORCS1, RYR3, SF3B1, ITGB3, ANKRD44, MYO5C, LTBP1, PLPPR4, ZNF836, PIK3C2B, MUC17, ROR1,
HSPB1, KIR2DL3, TMEM18, C1RL, DYNC2I2, SETBP1, TRIML1, TTC28, KRT78, GAD1, ANKRD16, ZNF729, SPATA31D4, TTC3, CCDC34, SLC35F2, PRKG1, TUBD1, ST7L, MTCL2, KIR2DL4, TP53I3, BACH2, FANCD2, RABGGTA,
HHLA2, ZFYVE1, TCP11L2, OR2L3, TTN, GMFG, CD3E, CA10, FGFR2, SLC38A7, CRAMP1, HGF, ASXL1, ZNF677, KIF21A, MATN4, ADGRL3, MYO18B, BCL11A, CELSR2, VPS37C, RNF5, MRPS6, DLG1, CTNND2,
RAD51AP2, CXCR2, ENTHD1, TOB1, IKZF1, RAPGEF6, ST14, DOCK2, SELP, GRM8, FCGBP, ZSWIM8, HHIPL1, TEX101, OAS2, ARHGEF10L, OR10P1, ASAH1, TMPRSS7, SSPN, TGS1, TBC1D2, POLQ, SCAND3, FAT1,
OR4S1, NELFCD, MXI1, USH2A, MBD6, IRAG2, DACH2, ZNF592, SNUPN, RAP1GDS1, CRYBG3, TMEFF2, DCLK3, GABRA4, TBXA2R, IGSF1, ZSWIM3, ZNF423, CCL11, SLC26A5, MAP7D3, PRR23C, NIPSNAP2, PIR, NCAPD3,
SYNE1, ARHGEF25, H2AC8, FCRL4, ARSF, SLC29A2, ARPC5, JMJD1C, CASQ2, SPATA31D1, EIF4G2, NID2, GAN, LRP5L, ALPK2, S100A7A, TET1, PIK3C2G, CENPN, UIMC1

Gene list: NCI-H1623
disease: adenocarcinoma; non-small cell lung cancer (lung primary) (Cell Line Ontology, CLO_0008005)
